# fructose 2,6-bisphosphate metabolic process

Organism: Nakaseomyces glabratus CBS 138
Source: Gene Ontology annotations
Aspect: biological process
Evidence codes: IEA electronic annotation

The chemical reactions and pathways involving fructose 2,6-bisphosphate. The D enantiomer is an important regulator of the glycolytic and gluconeogenic pathways. It inhibits fructose 1,6-bisphosphatase and activates phosphofructokinase.

Genes annotated directly (3):
- CAGL0D01100g: acts upstream of or within, IEA
- CAGL0G01100g: acts upstream of or within, IEA
- FBP26 (fructose-2,6-bisphosphatase): acts upstream of or within, IEA

Identifier: GO:0006003
Synonyms: fructose 2,6-bisphosphate metabolism
Parent terms: is a organophosphate metabolic process; is a carbohydrate derivative metabolic process
